Disease: Early-onset progressive diffuse brain atrophy-microcephaly-muscle weakness-optic atrophy syndrome
Species: Homo sapiens
Database: Orphanet rare diseases and associated genes
Description: A rare, severe early-onset neurodegenerative encephalopathy characterized mainly by developmental delay (DD) / developmental regression (DR), epilepsy, cortical atrophy, secondary hypomyelination and thin corpus callosum. Additional features include secondary microcephaly, hypotonia, spasticity, optic atrophy and skeletal anomalies.
Identifier: ORPHA:496641
Parent terms: is a Multiple congenital anomalies/dysmorphic syndrome-intellectual disability; is a Genetic neurodegenerative disease; is a Monogenic disease with epilepsy; is a Genetic multiple congenital anomalies/dysmorphic syndrome-intellectual disability; is a Syndromic hereditary optic neuropathy; is a Rare neurodegenerative disease

Associated genes (1):
- TBCD (tubulin folding cofactor D): disease-causing germline mutation(s) (loss of function), PMID:27807845 PMID:27666374 PMID:27666370
